# retinitis pigmentosa-deafness syndrome

Organism: Homo sapiens
Source: Rat Genome Database disease ontology annotations
Evidence codes: IAGP association of genotype and phenotype

An Usher syndrome characterized by retinitis pigmentosa and onset of sensorineural hearing impairment in the teens that has material basis in mutation in the MTTS2 gene in the mitochondrial genome.

Genes annotated directly (4):
- WHRN (whirlin): IAGP from ClinVar PMID:21569298; IAGP from ClinVar PMID:24033266
- MT-TS2 (mitochondrially encoded tRNA serine 2 (AGU/C)): IAGP from ClinVar PMID:25741868; IAGP from ClinVar PMID:32906214
- CDH23 (cadherin related 23): IAGP from ClinVar PMID:18429043; IAGP from ClinVar PMID:24033266; IAGP from ClinVar PMID:25741868
- USH2A (usherin): IAGP from ClinVar PMID:24033266

Identifier: DOID:0110829
Parent terms: is a Usher syndrome; is a autosomal dominant disease
